Organism: Homo sapiens
Source: Harmonizome dataset InterPro Predicted Protein Domain Annotations
Set type: protein domain
Association: protein-protein domain associations by sequence similarity to domain signatures
Measurement: association by computational motif search

Genes (8):
BRD1, BRPF1, BRPF3, EPC1, EPC2, JADE1, JADE2, JADE3

Gene set: Enhancer of polycomb-like, N-terminal
Link: https://www.ebi.ac.uk/interpro/entry/IPR019542
